FERMT3 (Homo sapiens): relations recorded in curated interaction databases

FERMT3 interacts with ALKBH2 (IntAct/BioGRID) [PMID 26496610]; ANKRD29 (IntAct/BioGRID) [PMID 32296183]; APP (BioGRID) [PMID 21832049]; ATG16L1 (BioGRID) [PMID 30196744]; BLTP3B (IntAct/BioGRID) [PMID 26496610]; COX5A (IntAct/BioGRID) [PMID 26496610]; DCPS (BioGRID) [PMID 29478914]; EIF4E2 (IntAct/BioGRID) [PMID 26496610]; EXOSC10 (BIND/IntAct/BioGRID/HPRD) [PMID 15231747]; FERMT1 (IntAct/BioGRID) [PMID 28514442, 33961781]; FERMT2 (IntAct/BioGRID) [PMID 28514442, 33961781]; FN1 (IntAct/BioGRID) [PMID 19738201]; FYTTD1 (IntAct/BioGRID) [PMID 26496610]; H2BC12L (IntAct/BioGRID) [PMID 30021884]; ILK (BioGRID) [PMID 25086068]; IPP (IntAct/BioGRID) [PMID 28514442, 33961781]; ITGA4 (BioGRID) [PMID 22623428]; ITGB1 (BioGRID) [PMID 25086068]; ITGB3 (BioGRID) [PMID 25609252]; KANSL2 (IntAct/BioGRID) [PMID 26496610]; KEAP1 (IntAct/BioGRID) [PMID 26496610]; KLHL7 (IntAct/BioGRID) [PMID 26496610]; KLK10 (BioGRID) [PMID 33961781]; LIMS1 (BioGRID) [PMID 25086068]; LSM8 (BIND/IntAct/BioGRID/HPRD) [PMID 15231747].
FERMT3 interacts with MRPS27 (IntAct/BioGRID) [PMID 26496610]; MYC (IntAct) [PMID 21150319]; NCBP1 (IntAct/BioGRID) [PMID 26496610]; NHLRC2 (BioGRID) [PMID 30397336]; NLRP12 (IntAct) [PMID 32226298]; NR2C2 (BioGRID) [PMID 30463901]; PARVA (BioGRID) [PMID 25086068]; PARVB (BioGRID) [PMID 26344197]; PDCD6 (IntAct/BioGRID) [PMID 26496610]; PKP4 (IntAct/BioGRID) [PMID 26496610]; PLEKHA2 (BioGRID) [PMID 19786618]; POLDIP3 (IntAct/BioGRID) [PMID 26496610]; PRC1 (BioGRID) [PMID 31586073]; PRDX1 (IntAct/BioGRID) [PMID 26496610]; PRDX5 (IntAct/BioGRID) [PMID 26496610]; PRPF18 (IntAct/BioGRID) [PMID 32296183]; RBBP5 (IntAct/BioGRID) [PMID 26496610]; RIGI (BioGRID) [PMID 32513696]; RUNX1 (BioGRID) [PMID 28533407]; SNIP1 (IntAct/BioGRID) [PMID 26496610]; SNRNP200 (IntAct/BioGRID) [PMID 26496610]; SPEN (IntAct/BioGRID) [PMID 26496610]; STXBP1 (IntAct/BioGRID) [PMID 26496610]; TAF1B (IntAct/BioGRID) [PMID 26496610]; TBC1D10A (BioGRID) [PMID 26496610].
FERMT3 interacts with TINF2 (IntAct/BioGRID) [PMID 21044950]; TRIM15 (BioGRID) [PMID 25450970]; USP15 (IntAct/BioGRID) [PMID 26496610]; VCAM1 (IntAct/BioGRID) [PMID 19738201, 22623428]; ZC3H18 (IntAct/BioGRID) [PMID 26496610]; ZNF398 (BioGRID) [PMID 33961781].
FERMT3 is in a complex with RACK1 (CORUM) [PMID 22334666].